Organism: Homo sapiens
Source: TransmiR v3, ChIP-seq

Level 1: binding at a predicted promoter (56):
hsa-mir-1296 hsa-mir-4639 hsa-mir-548j hsa-mir-6724-4 hsa-mir-4758 hsa-mir-6782 hsa-mir-1184-1 hsa-mir-10396b hsa-mir-4747 hsa-mir-34a hsa-mir-12114 hsa-mir-3648-1 hsa-mir-6886 hsa-mir-30e hsa-mir-10401 hsa-mir-661 hsa-mir-3940 hsa-mir-663a hsa-mir-7112 hsa-mir-4312 hsa-mir-4669 hsa-mir-12136 hsa-mir-548v hsa-mir-7847 hsa-mir-5787
hsa-mir-551a hsa-mir-5700 hsa-mir-3648-2 hsa-mir-429 hsa-mir-1470 hsa-mir-10397 hsa-mir-6754 hsa-mir-6765 hsa-mir-3678 hsa-mir-6516 hsa-mir-12128 hsa-mir-612 hsa-mir-6724-2 hsa-mir-200b hsa-mir-3183 hsa-mir-26b hsa-mir-636 hsa-mir-4531 hsa-mir-6780b hsa-mir-3155a hsa-mir-200a hsa-mir-378a hsa-mir-4665 hsa-mir-6724-1 hsa-mir-4433a
hsa-mir-4800 hsa-mir-483 hsa-mir-6724-3 hsa-mir-6080 hsa-mir-30c-1 hsa-mir-10396a

Level 2: binding at a promoter supported by high-throughput data (30):
hsa-mir-4653, hsa-mir-548s, hsa-mir-941-4, hsa-mir-941-2, hsa-mir-3150a, hsa-mir-3615, hsa-mir-6810, hsa-mir-6786, hsa-mir-4738, hsa-mir-210, hsa-mir-6776, hsa-mir-5006, hsa-mir-941-5, hsa-mir-567, hsa-mir-340, hsa-mir-616, hsa-mir-6772, hsa-mir-5572, hsa-mir-577, hsa-mir-4485, hsa-mir-3192, hsa-mir-4461, hsa-mir-941-3, hsa-mir-941-1, hsa-mir-6726,
hsa-mir-4634, hsa-mir-711, hsa-mir-600, hsa-mir-3202-1, hsa-mir-641

Transcription factor: ZIC5 (Zic family zinc finger 5)
